Organism: Homo sapiens
Source: Harmonizome dataset PFOCR Pathway Figure Associations 2023
Set type: pathway

Genes (22):
ARAF, BAD, CREB1, DUSP6, ELK1, FGF11, FGF3, FGF8, FRS2, GRB2, JUN, JUNB, MAPKAPK2, NODAL, NRAS, SHCBP1, SOST, SOX17, SP3, SP9, SPRY2, SPRY4

Gene list: PMC2390552__F7
Analysis of FGF signaling processes in ERK1MO and ERK2MO gene expression profiles (Pathway Figure Optical Character Recognition, )
Study: PMC2390552
Link: https://pfocr.wikipathways.org/figures/PMC2390552__F7.html
